Organism: Mus musculus
Source: miEAA, miRTarBase mature

microRNAs (9):
- mmu-miR-128-3p
- mmu-miR-148b-3p
- mmu-miR-466q
- mmu-miR-467f
- mmu-miR-148a-3p
- mmu-miR-672-3p
- mmu-miR-669c-3p
- mmu-miR-152-3p
- mmu-miR-466f-3p

microRNA set: Psma4
